dynein intermediate chain binding (GO:0045505)
Homo sapiens, miEAA, GO Annotations indirect mature

microRNAs (320):
hsa-miR-1910-3p hsa-miR-646 hsa-miR-6821-3p hsa-miR-3612 hsa-miR-106a-5p hsa-miR-6893-5p hsa-miR-4712-5p hsa-miR-640 hsa-miR-519a-5p hsa-let-7e-3p hsa-miR-485-5p hsa-miR-132-3p hsa-miR-25-5p hsa-miR-3529-3p hsa-miR-519c-5p hsa-miR-372-3p hsa-miR-4662a-5p hsa-miR-663b hsa-miR-4534 hsa-miR-1266-5p hsa-miR-8079 hsa-miR-4276 hsa-miR-5089-5p hsa-miR-4768-3p hsa-miR-302c-3p
hsa-miR-192-5p hsa-miR-892c-3p hsa-miR-506-5p hsa-miR-591 hsa-let-7b-5p hsa-miR-24-3p hsa-miR-181a-2-3p hsa-miR-1273c hsa-miR-8055 hsa-miR-328-3p hsa-miR-221-3p hsa-miR-4309 hsa-miR-5100 hsa-miR-3681-3p hsa-miR-4287 hsa-miR-545-5p hsa-miR-130b-3p hsa-miR-194-3p hsa-miR-129-5p hsa-miR-616-5p hsa-miR-3136-3p hsa-miR-891a-3p hsa-miR-33a-3p hsa-miR-205-3p hsa-miR-4691-3p
hsa-miR-128-3p hsa-miR-27b-3p hsa-miR-4524b-5p hsa-miR-4533 hsa-miR-424-5p hsa-miR-4722-5p hsa-miR-302d-3p hsa-miR-192-3p hsa-miR-4635 hsa-miR-585-5p hsa-miR-6740-5p hsa-miR-133a-3p hsa-miR-3942-3p hsa-miR-497-5p hsa-miR-30d-5p hsa-miR-30e-5p hsa-miR-23c hsa-miR-149-3p hsa-miR-3978 hsa-miR-4639-3p hsa-miR-8064 hsa-miR-7843-3p hsa-miR-519d-3p hsa-miR-1247-3p hsa-miR-3613-3p
hsa-miR-92b-3p hsa-miR-29b-2-5p hsa-miR-4646-5p hsa-miR-373-5p hsa-miR-19b-3p hsa-miR-7107-5p hsa-miR-759 hsa-miR-6505-5p hsa-miR-6778-3p hsa-miR-1250-3p hsa-miR-30c-5p hsa-miR-4537 hsa-miR-570-3p hsa-miR-26b-5p hsa-miR-4478 hsa-miR-326 hsa-miR-3616-5p hsa-miR-5196-5p hsa-miR-6507-3p hsa-miR-6499-3p hsa-miR-181a-3p hsa-miR-520e-3p hsa-miR-5699-5p hsa-miR-1182 hsa-miR-4486
hsa-miR-940 hsa-miR-3689a-3p hsa-miR-6838-5p hsa-miR-155-5p hsa-miR-4695-5p hsa-miR-6867-3p hsa-miR-4713-5p hsa-miR-30b-3p hsa-miR-4650-3p hsa-miR-8082 hsa-miR-4327 hsa-miR-4738-3p hsa-miR-324-5p hsa-miR-6782-3p hsa-miR-3927-3p hsa-miR-518d-5p hsa-miR-503-5p hsa-miR-4649-3p hsa-miR-576-3p hsa-miR-34a-5p hsa-miR-6808-5p hsa-miR-32-5p hsa-miR-3198 hsa-miR-3646 hsa-miR-20a-5p
hsa-miR-6787-3p hsa-miR-541-3p hsa-miR-1304-3p hsa-miR-4685-3p hsa-miR-527 hsa-miR-512-3p hsa-miR-5692a hsa-miR-5787 hsa-miR-7155-3p hsa-miR-518e-5p hsa-miR-520d-3p hsa-miR-372-5p hsa-miR-3929 hsa-miR-510-3p hsa-miR-5589-5p hsa-miR-371b-5p hsa-miR-6888-5p hsa-miR-3683 hsa-miR-6506-5p hsa-miR-452-5p hsa-miR-106b-5p hsa-miR-7150 hsa-miR-664a-3p hsa-miR-204-3p hsa-miR-20b-5p
hsa-miR-302a-3p hsa-miR-1301-3p hsa-miR-526a-5p hsa-miR-30b-5p hsa-miR-7106-5p hsa-miR-4777-5p hsa-miR-576-5p hsa-miR-302b-3p hsa-miR-27b-5p hsa-miR-6847-5p hsa-miR-4795-5p hsa-miR-615-3p hsa-miR-17-5p hsa-miR-520c-3p hsa-miR-4508 hsa-miR-3664-3p hsa-miR-186-5p hsa-miR-6790-3p hsa-miR-6831-5p hsa-miR-4731-5p hsa-miR-6780a-5p hsa-miR-619-5p hsa-miR-4284 hsa-miR-3928-3p hsa-miR-508-5p
hsa-miR-7114-5p hsa-miR-3664-5p hsa-miR-335-5p hsa-miR-659-3p hsa-miR-519b-5p hsa-miR-4305 hsa-miR-548c-3p hsa-miR-578 hsa-miR-6719-3p hsa-miR-92a-3p hsa-miR-6871-3p hsa-miR-888-3p hsa-miR-4524a-5p hsa-miR-520a-5p hsa-miR-510-5p hsa-miR-522-5p hsa-miR-7160-5p hsa-miR-4803 hsa-miR-6730-3p hsa-miR-4681 hsa-miR-5586-5p hsa-miR-181a-5p hsa-miR-2681-5p hsa-miR-6501-3p hsa-miR-30a-5p
hsa-miR-383-3p hsa-miR-1233-3p hsa-miR-6844 hsa-miR-4496 hsa-miR-4433a-3p hsa-miR-3915 hsa-miR-6074 hsa-miR-27a-3p hsa-miR-4758-3p hsa-miR-29b-3p hsa-miR-1245a hsa-miR-10b-3p hsa-miR-4505 hsa-miR-518a-5p hsa-miR-892c-5p hsa-miR-518f-5p hsa-miR-4708-5p hsa-miR-6514-5p hsa-miR-2115-5p hsa-miR-186-3p hsa-miR-216a-3p hsa-miR-1273h-5p hsa-miR-6799-5p hsa-miR-4252 hsa-miR-421
hsa-miR-31-5p hsa-miR-15a-5p hsa-miR-195-5p hsa-miR-4770 hsa-miR-1224-3p hsa-miR-6779-5p hsa-miR-5585-5p hsa-miR-520a-3p hsa-miR-512-5p hsa-miR-4728-5p hsa-miR-1289 hsa-miR-3192-5p hsa-miR-500b-3p hsa-miR-143-3p hsa-miR-4294 hsa-miR-650 hsa-miR-130a-5p hsa-miR-302e hsa-miR-374b-3p hsa-miR-629-3p hsa-miR-4314 hsa-miR-7113-3p hsa-miR-6785-5p hsa-miR-212-3p hsa-miR-4676-3p
hsa-miR-526b-3p hsa-miR-7108-5p hsa-miR-523-5p hsa-miR-1827 hsa-miR-1-3p hsa-miR-3678-3p hsa-miR-6884-5p hsa-miR-93-5p hsa-miR-2052 hsa-let-7f-5p hsa-miR-7977 hsa-miR-3688-5p hsa-miR-1307-3p hsa-miR-3691-5p hsa-miR-3189-5p hsa-miR-520g-3p hsa-miR-15b-5p hsa-miR-4638-5p hsa-miR-4518 hsa-miR-556-5p hsa-miR-4747-5p hsa-miR-127-5p hsa-miR-16-5p hsa-miR-5000-5p hsa-miR-1234-3p
hsa-miR-4726-3p hsa-miR-23b-3p hsa-miR-149-5p hsa-miR-520b-3p hsa-miR-3689c hsa-miR-17-3p hsa-miR-660-5p hsa-miR-514a-5p hsa-miR-29a-3p hsa-miR-573 hsa-miR-520c-5p hsa-miR-5693 hsa-miR-373-3p hsa-miR-203a-3p hsa-miR-6511a-5p hsa-miR-371a-5p hsa-miR-6088 hsa-miR-525-5p hsa-miR-219b-3p hsa-miR-520h hsa-miR-770-5p hsa-miR-665 hsa-miR-148a-3p hsa-miR-6794-3p hsa-miR-4469
hsa-miR-3689b-3p hsa-miR-6806-5p hsa-miR-23a-3p hsa-miR-3178 hsa-miR-6883-5p hsa-miR-2467-3p hsa-miR-6757-3p hsa-miR-378a-5p hsa-miR-1264 hsa-miR-29c-3p hsa-miR-330-5p hsa-miR-875-3p hsa-miR-148b-3p hsa-miR-5682 hsa-miR-302f hsa-miR-150-5p hsa-miR-6513-3p hsa-miR-134-3p hsa-miR-4263 hsa-let-7d-3p
